microRNA set: Purkinje myocyte to ventricular cardiac muscle cell signaling (GO:0086029)
Species: Homo sapiens
Database: miEAA, GO Annotations indirect mature

microRNAs (5):
- hsa-miR-128-3p
- hsa-miR-17-5p
- hsa-miR-25-3p
- hsa-let-7c-5p
- hsa-miR-335-5p
